# extrinsic component of synaptic vesicle membrane

Organism: Rattus norvegicus
Source: Gene Ontology annotations
Aspect: cellular component
Evidence codes: EXP inferred from experiment; IBA biological aspect of ancestor; IDA direct assay; IEA electronic annotation; IEP expression pattern; IMP mutant phenotype; ISO sequence orthology

The component of the synaptic vesicle membrane consisting of gene products and protein complexes that are loosely bound to one of its surfaces, but not integrated into the hydrophobic region.

Genes annotated directly (26):
- Atp6v1b2 (ATPase H+ transporting V1 subunit B2): is active in, EXP PMID:32165585; IDA PMID:32165585; IEP PMID:32165585
- Atp6v1g1 (ATPase H+ transporting V1 subunit G1): is active in, EXP PMID:32165585; IDA PMID:32165585; IEP PMID:32165585
- Syn3 (synapsin III): is active in, EXP (part of cerebral hemisphere) PMID:23622064; IDA (part of cerebral hemisphere) PMID:23622064; IDA (part of brain) PMID:9539796; IEP (part of brain) PMID:9539796
- Atm (ATM serine/threonine kinase): is active in, ISO
- Atp6v1d (ATPase H+ transporting V1 subunit D): is active in, EXP PMID:32165585; IDA PMID:32165585; IEP PMID:32165585
- Amph (amphiphysin): is active in, IDA (part of cerebellum) PMID:1628617
- Atp6v1g2 (ATPase H+ transporting V1 subunit G2): is active in, EXP PMID:32165585; IDA PMID:32165585; IEP PMID:32165585
- Atp6v1c1 (ATPase H+ transporting V1 subunit C1): is active in, EXP PMID:32165585; IDA PMID:32165585; IEP PMID:32165585
- Doc2b (double C2 domain beta): is active in, IDA (part of brain) PMID:9115738; IEP (part of brain) PMID:9115738 | located in, IEA
- Syn1 (synapsin I): is active in, EXP (part of cerebral hemisphere) PMID:23622064; IDA (part of cerebral hemisphere) PMID:23622064; IDA (part of hippocampal formation) PMID:31959215; IDA (part of brain) PMID:6404912; 1 more
- Sgta (small glutamine rich tetratricopeptide repeat co-chaperone alpha): is active in, IDA (part of brain) PMID:11580898; IEP (part of brain) PMID:11580898; IMP (part of brain) PMID:11580898
- Doc2g (double C2-like domains, gamma): located in, IEA
- Snap29 (synaptosome associated protein 29): is active in, EXP PMID:17110340; IDA PMID:17110340
- Tprg1l (tumor protein p63 regulated 1-like): is active in, IDA (part of calyx of Held) PMID:26212709; IDA (part of glutamatergic synapse; part of brainstem) PMID:26212709
- Atp6v1a (ATPase H+ transporting V1 subunit A): is active in, EXP PMID:32165585; IDA PMID:32165585; IEP PMID:32165585
- Doc2a (double C2 domain alpha): is active in, IDA (part of brain) PMID:9115738; IEP (part of brain) PMID:9115738; IBA | located in, IEA
- Btbd8 (BTB domain containing 8): is active in, IEA; ISO
- Bin1 (bridging integrator 1): is active in, IDA (part of glutamatergic synapse; part of cerebellum) PMID:9348539
- Atp6v1b1 (ATPase H+ transporting V1 subunit B1): is active in, EXP PMID:23622064; IDA PMID:23622064; IEP PMID:23622064
- Rph3a (rabphilin 3A): is active in, EXP (part of brain) PMID:17110340; IDA (part of brain) PMID:17110340; IEP (part of brain) PMID:17110340; IDA (part of neuromuscular junction) PMID:8060298; 2 more | located in, IEA
- Atr (ATR checkpoint kinase): is active in, ISO
- Atp6v1e1 (ATPase H+ transporting V1 subunit E1): is active in, EXP PMID:32165585; IDA PMID:32165585; IEP PMID:32165585
- Syn2 (synapsin II): is active in, IDA (part of neocortex) PMID:2118908; IEP (part of neocortex) PMID:2118908; IMP (part of neocortex) PMID:2118908; EXP (part of cerebral hemisphere) PMID:23622064; 1 more
- Cltc (clathrin heavy chain): is active in, IDA (part of brain) PMID:1325974; IEP (part of brain) PMID:1325974
- Atp6v1h (ATPase H+ transporting V1 subunit H): is active in, EXP PMID:23622064; IDA PMID:23622064; IEP PMID:23622064
- Atp6v1f (ATPase H+ transporting V1 subunit F): is active in, EXP PMID:32165585; IDA PMID:32165585; IEP PMID:32165585

Identifier: GO:0098850
Parent terms: is a extrinsic component of organelle membrane; part of synaptic vesicle membrane
